Ductal Cells
Homo sapiens, Enrichr library PanglaoDB Augmented 2021

Set type: marker genes of a cell type
Resource: https://panglaodb.se/

Genes (132):
- ADH1C (alcohol dehydrogenase 1C (class I), gamma polypeptide)
- SDC1 (syndecan 1)
- HHEX (hematopoietically expressed homeobox)
- TRIM31 (tripartite motif containing 31)
- HMGCS2 (3-hydroxy-3-methylglutaryl-CoA synthase 2)
- KRT7 (keratin 7)
- MYH14 (myosin heavy chain 14)
- GOLT1A (golgi transport 1A)
- IL22RA1 (interleukin 22 receptor subunit alpha 1)
- RHOD (ras homolog family member D)
- SERPINA5 (serpin family A member 5)
- RIPK4 (receptor interacting serine/threonine kinase 4)
- AGR2 (anterior gradient 2, protein disulphide isomerase family member)
- ELF3 (E74 like ETS transcription factor 3)
- TMEM184A (transmembrane protein 184A)
- CDH1 (cadherin 1)
- EPS8L2 (EPS8 signaling adaptor L2)
- AQP1 (aquaporin 1 (Colton blood group))
- PDLIM3 (PDZ and LIM domain 3)
- CLDN2 (claudin 2)
- GPRC5C (G protein-coupled receptor class C group 5 member C)
- GSTA1 (glutathione S-transferase alpha 1)
- AKR1C3 (aldo-keto reductase family 1 member C3)
- TFF2 (trefoil factor 2)
- CCL2 (C-C motif chemokine ligand 2)
- EPS8L3 (EPS8 signaling adaptor L3)
- MMP7 (matrix metallopeptidase 7)
- HNF1B (HNF1 homeobox B)
- TMPRSS2 (transmembrane serine protease 2)
- KRT18 (keratin 18)
- ATP8B1 (ATPase phospholipid transporting 8B1)
- LGALS4 (galectin 4)
- PDX1 (pancreatic and duodenal homeobox 1)
- KRT20 (keratin 20)
- TACSTD2 (tumor associated calcium signal transducer 2)
- SERPINA3 (serpin family A member 3)
- SOWAHB (sosondowah ankyrin repeat domain family member B)
- PERP (p53 apoptosis effector related to PMP22)
- FOXQ1 (forkhead box Q1)
- S100A16 (S100 calcium binding protein A16)
- GPR39 (G protein-coupled receptor 39)
- DCDC2 (doublecortin domain containing 2)
- CFB (complement factor B)
- LAD1 (ladinin 1)
- CLDN3 (claudin 3)
- SCNN1A (sodium channel epithelial 1 subunit alpha)
- AKR1B10 (aldo-keto reductase family 1 member B10)
- CYP2C18 (cytochrome P450 family 2 subfamily C member 18)
- ACE2 (angiotensin converting enzyme 2)
- CLDN7 (claudin 7)
- PRR15L (proline rich 15 like)
- DEFB1 (defensin beta 1)
- MYO5B (myosin VB)
- RAB17 (RAB17, member RAS oncogene family)
- AADAC (arylacetamide deacetylase)
- AGR3 (anterior gradient 3, protein disulphide isomerase family member)
- TFF1 (trefoil factor 1)
- TSPAN1 (tetraspanin 1)
- CFTR (CF transmembrane conductance regulator)
- SAA1 (serum amyloid A1)
- SLC44A4 (solute carrier family 44 member 4)
- GJB1 (gap junction protein beta 1)
- B3GNT3 (UDP-GlcNAc:betaGal beta-1,3-N-acetylglucosaminyltransferase 3)
- CTSH (cathepsin H)
- C1orf210 (chromosome 1 open reading frame 210)
- AZGP1 (alpha-2-glycoprotein 1, zinc-binding)
- TSPAN8 (tetraspanin 8)
- MUC13 (mucin 13, cell surface associated)
- EPCAM (epithelial cell adhesion molecule)
- ITGB6 (integrin subunit beta 6)
- MUC1 (mucin 1, cell surface associated)
- MISP (mitotic spindle positioning)
- PRSS8 (serine protease 8)
- AMBP (alpha-1-microglobulin/bikunin precursor)
- CLDN4 (claudin 4)
- C11orf52 (chromosome 11 open reading frame 52)
- GPX2 (glutathione peroxidase 2)
- CCL15-CCL14 (CCL15-CCL14 readthrough (NMD candidate))
- EFNA1 (ephrin A1)
- LAMB3 (laminin subunit beta 3)
- TM4SF4 (transmembrane 4 L six family member 4)
- PKP3 (plakophilin 3)
- TFF3 (trefoil factor 3)
- CBLC (Cbl proto-oncogene C)
- IRF6 (interferon regulatory factor 6)
- ONECUT1 (one cut homeobox 1)
- KRT8 (keratin 8)
- TRIM29 (tripartite motif containing 29)
- ANXA4 (annexin A4)
- GDF15 (growth differentiation factor 15)
- S100A14 (S100 calcium binding protein A14)
- TINAGL1 (tubulointerstitial nephritis antigen like 1)
- LAMA3 (laminin subunit alpha 3)
- CLDN1 (claudin 1)
- UBD (ubiquitin like modifier D)
- ERBB3 (erb-b2 receptor tyrosine kinase 3)
- TM4SF1 (transmembrane 4 L six family member 1)
- KRT19 (keratin 19)
- C1orf116 (chromosome 1 open reading frame 116)
- PIGR (polymeric immunoglobulin receptor)
- LAMC2 (laminin subunit gamma 2)
- CXCL2 (C-X-C motif chemokine ligand 2)
- BTC (betacellulin)
- S100A10 (S100 calcium binding protein A10)
- SPP1 (secreted phosphoprotein 1)
- ALDH1A3 (aldehyde dehydrogenase 1 family member A3)
- MAL2 (mal, T cell differentiation protein 2)
- DSP (desmoplakin)
- UGT1A6 (UDP glucuronosyltransferase family 1 member A6)
- VTCN1 (V-set domain containing T cell activation inhibitor 1)
- RNF128 (ring finger protein 128)
- SERPING1 (serpin family G member 1)
- SERINC2 (serine incorporator 2)
- PRSS22 (serine protease 22)
- EHF (ETS homologous factor)
- SLC3A1 (solute carrier family 3 member 1)
- ANO1 (anoctamin 1)
- C3 (complement C3)
- PRR15 (proline rich 15)
- TMEM125 (transmembrane protein 125)
- SDC4 (syndecan 4)
- CLDN10 (claudin 10)
- SLC44A3 (solute carrier family 44 member 3)
- FXYD3 (FXYD domain containing ion transport regulator 3)
- TMEM61 (transmembrane protein 61)
- GRB7 (growth factor receptor bound protein 7)
- ARHGEF16 (Rho guanine nucleotide exchange factor 16)
- SLPI (secretory leukocyte peptidase inhibitor)
- WFDC2 (WAP four-disulfide core domain 2)
- KIF12 (kinesin family member 12)
- TMEM37 (transmembrane protein 37)
- MLPH (melanophilin)
